Compound: LOBARIC ACID
Species: Homo sapiens
Database: DGIdb

Targets (15):
- PIN1 (peptidylprolyl cis/trans isomerase, NIMA-interacting 1): DTC
- SAE1 (SUMO1 activating enzyme subunit 1): DTC
- PLK1 (polo like kinase 1): DTC
- RAPGEF3 (Rap guanine nucleotide exchange factor 3): DTC
- BAZ2B (bromodomain adjacent to zinc finger domain 2B): DTC
- VDR (vitamin D receptor): DTC
- UBA2 (ubiquitin like modifier activating enzyme 2): DTC
- ATXN2 (ataxin 2): DTC
- TSHR (thyroid stimulating hormone receptor): DTC
- POLB (DNA polymerase beta): DTC
- POLH (DNA polymerase eta): DTC
- RAPGEF4 (Rap guanine nucleotide exchange factor 4): DTC
- SLC5A7 (solute carrier family 5 member 7): DTC
- SMAD3 (SMAD family member 3): DTC
- PTPN1 (protein tyrosine phosphatase non-receptor type 1): DTC
